# oxaloacetate metabolic process

Organism: Escherichia coli K-12
Source: Gene Ontology annotations
Aspect: biological process
Evidence codes: IBA biological aspect of ancestor; IDA direct assay; IEA electronic annotation; IMP mutant phenotype

The chemical reactions and pathways involving oxaloacetate, the anion of oxobutanedioic acid, an important intermediate in metabolism, especially as a component of the TCA cycle.

Genes annotated directly (3):
- citE (citrate lyase beta subunit): involved in, IBA
- ppc (phosphoenolpyruvate carboxylase): acts upstream of or within, IMP PMID:7012114 | involved in, IBA; IEA
- ycgM (oxaloacetate tautomerase): involved in, IDA PMID:38287013

Identifier: GO:0006107
Synonyms: oxaloacetate metabolism
Parent terms: is a dicarboxylic acid metabolic process
